negative regulation of renin secretion into blood stream
Sus scrofa, Gene Ontology annotations

Any process that stops, prevents or reduces the frequency, rate or extent of renin secretion into blood stream.

Identifier: GO:1900134
Synonyms: down regulation of renin release into blood stream; down regulation of renin secretion into blood stream; down-regulation of renin release into blood stream; down-regulation of renin secretion into blood stream; downregulation of renin release into blood stream; downregulation of renin secretion into blood stream
Parent terms: is a negative regulation of protein secretion; is a regulation of renin secretion into blood stream
Regulates: negatively regulates renin secretion into blood stream
Aspect: biological process
Evidence codes: IEA electronic annotation; ISS sequence or structural similarity

Genes annotated directly (1):
- F2R (coagulation factor II thrombin receptor): involved in, ISS; IEA
